Organism: Homo sapiens
Source: Harmonizome dataset HMDB Metabolites of Enzymes
Set type: metabolite
Association: protein-metabolite associations by manual literature curation
Measurement: association by literature curation

Genes (34):
- APOA1 (apolipoprotein A1)
- APOA4 (apolipoprotein A4)
- APOA5 (apolipoprotein A5)
- APOB (apolipoprotein B)
- APOC3 (apolipoprotein C3)
- APOE (apolipoprotein E)
- CD36 (CD36 molecule (CD36 blood group))
- CEL (carboxyl ester lipase)
- CES1 (carboxylesterase 1)
- CETP (cholesteryl ester transfer protein)
- CPT1A (carnitine palmitoyltransferase 1A)
- CPT1B (carnitine palmitoyltransferase 1B)
- CPT2 (carnitine palmitoyltransferase 2)
- DGAT1 (diacylglycerol O-acyltransferase 1)
- DGAT2 (diacylglycerol O-acyltransferase 2)
- LIPA (lipase A, lysosomal acid type)
- LIPC (lipase C, hepatic type)
- LIPE (lipase E, hormone sensitive type)
- LIPF (lipase F, gastric type)
- LIPG (lipase G, endothelial type)
- LPL (lipoprotein lipase)
- MGLL (monoglyceride lipase)
- MOGAT1 (monoacylglycerol O-acyltransferase 1)
- MOGAT2 (monoacylglycerol O-acyltransferase 2)
- MOGAT3 (monoacylglycerol O-acyltransferase 3)
- MTTP (microsomal triglyceride transfer protein)
- P4HB (prolyl 4-hydroxylase subunit beta)
- PLB1 (phospholipase B1)
- PNLIP (pancreatic lipase)
- PNLIPRP1 (pancreatic lipase related protein 1)
- PNLIPRP2 (pancreatic lipase related protein 2 (gene/pseudogene))
- PNPLA3 (patatin like domain 3, 1-acylglycerol-3-phosphate O-acyltransferase)
- PNPLA4 (patatin like domain 4, phospholipase and triacylglycerol lipase)
- SLC27A1 (solute carrier family 27 member 1)

Gene set: TG(18:3(6Z,9Z,12Z)/14:0/18:3(9Z,12Z,15Z))
Link: http://www.hmdb.ca/metabolites/HMDB52852
